# mitochondrial complex IV deficiency nuclear type 20

Organism: Xenopus laevis
Source: Alliance of Genome Resources disease annotations
Evidence codes: IEA electronic annotation

A COX deficiency, benign infantile mitochondrial myopathy that has material basis in homozygous mutation in the COX5A gene on chromosome 15q24.2.

Associated genes (2):
- cox5a.L (cytochrome c oxidase subunit Va L homeolog): implicated via orthology, IEA based on COX5A (Hsa)
- cox5a.S (cytochrome c oxidase subunit Va S homeolog): implicated via orthology, IEA based on COX5A (Hsa)

Identifier: DOID:0070505
Synonyms: COX5A-RELATED CONDITION; MC4DN20
Parent terms: is a autosomal recessive disease; is a COX deficiency, benign infantile mitochondrial myopathy
